Phenotype: Abnormal radioactive iodine uptake test result
Species: Homo sapiens
Database: Human Phenotype Ontology gene annotations
Description: Any deviation from normal in the amount of uptake on the radioactive iodine uptake (RAIU) test, which utilizes a radioisotope of iodine to measure how much iodine the thyroid gland absorbs from the blood. The radioactive marker is measured 4-6 hours and in some cases also 24 hours after administration of the radioactive marker.
Identifier: HP:0031221
Parent terms: is a Abnormality of thyroid physiology
Child terms with annotated genes: Reduced radioactive iodine uptake (14); Increased radioactive iodine uptake (7)

Genes with this phenotype in their diseases (1):
- DUOX2 (dual oxidase 2): Genetic transient congenital hypothyroidism (ORPHA:226316, occasional)

Further genes annotated to more specific terms (13):
- DUOXA2 (dual oxidase maturation factor 2)
- HESX1 (HESX homeobox 1)
- IYD (iodotyrosine deiodinase)
- LHX3 (LIM homeobox 3)
- LHX4 (LIM homeobox 4)
- POU1F1 (POU class 1 homeobox 1)
- PROP1 (PROP paired-like homeobox 1)
- SLC5A5 (solute carrier family 5 member 5)
- TG (thyroglobulin)
- TPO (thyroid peroxidase)
- TRHR (thyrotropin releasing hormone receptor)
- TSHB (thyroid stimulating hormone subunit beta)
- TSHR (thyroid stimulating hormone receptor)
